ATG13 (Homo sapiens): relations recorded in MSigDB transcription factor motif sets

ATG13 has its expression controlled by HSF1; JUN; PAX4.